KCNN3 (Homo sapiens): relations recorded in MSigDB transcription factor motif sets

KCNN3 has its expression controlled by AR; ATP12A; ESRRA; FOXF2; KAT2B; LHX3; LMO2; MEF2A; MYOD1; PAX4; PAX6; POU2F1; RELA; REPIN1; RFX1; RREB1; SREBF1; STAT1; STAT2; STAT3; STAT5A; STAT5B; TCF3; UBP1; VSX1.
KCNN3 has its expression controlled by ZHX2.